BICR22
Homo sapiens, Harmonizome dataset CCLE Cell Line Gene Expression Profiles

cell line derived from upper aerodigestive tract (Cancer Cell Line Encyclopedia)

Set type: cell line
Association: gene-cell line associations by differential expression of gene across cell lines
Measurement: gene expression by microarray

High expression (435):
A2ML1, APOBEC3A, RHCG, DSG3, THBD, SLAIN2, PGLYRP3, DUOX2, DUOXA1, GPR87, DSC3, ADAM3A, KPNA4, IL36G, RNF13, SCO2, ATP10D, C1orf74, SEC62, TYMP, MYEOV, TNFSF10, PIK3IP1, TRAPPC8, COMMD2,
PGLYRP4, RBM46, SPRR2A, ZNF750, FRYL, KRT6B, TBL1XR1, FEM1B, COXFA4L3, B3GNT5, MX2, HES2, VNN3P, TGM1, CXCL11, CERS3, SACK1A, SAMD9, EIF2A, ARHGEF37, ITPKC, NFXL1, ERP44, SLC35G3, DNAJB1,
FXR1, DAB2IP, NRARP, FGF11, NIPAL4, PNLIPRP3, KLC3, DSC2, DHRS1, DSG2, WFDC12, ABITRAM, PHC3, RAPGEFL1, MXD1, CCDC17, IL1A, SLC6A9, SCEL, ATP11B, HERC6, ZBTB43, MNT, SIAH2, PDCD10,
ENTPD2, IFNL2, NECTIN4, RTP4, ADRB2, CSHL1, LUZP1, ARTN, LINC00475, WFDC5, B3GNT8, GPR101, IRF6, FNDC8, PIK3CA, SLC52A1, IFIT2, BICDL2, SERP1, MYNN, DUOX1, NMD3, KRT6A, CLCA4, SLC39A2,
TSC22D2, MFN1, LAMP3, GJD3, NCK1, TDRD5, PMFBP1, KRT16, IFNL1, LOC100652770, PLD1, LYPD3, ARRDC4, REG1CP, ETV7, BNC1, C1orf116, LY6D, SPRR1B, YEATS2, SERPINB3, SLC71A2, RAP2B, CLIP1, RIOK3,
SLPI, FATE1, USH1G, S100A8, SLC15A3, IL36A, SLC9A1, XDH, ZBTB7A, TIPARP, SERPINB13, ITPRIP, ENTPD3, GH2, PARP9, ZER1, LYLDT1, IL20RB, MOCOS, GBP1P1, KIAA1328, NR1D1, HORMAD1, NADSYN1, IL17C,
TACSTD2, TSSK3, LRRC8A, EXD3, OAS3, SLC33A1, SELENOT, CORO2A, FXYD3, BBLN, MYO1B, C9orf85, PPP1R14C, PRKCI, PROM2, PER1, GLTP, LOC148696, ADGRF4, CDH3, NDUFB5, HAMP, SERPINB5, LOC100130264, ALOX15B,
HECTD3, PLSCR1, FAT2, TULP1, KLF10, INO80C, IVL, SCGB1A1, CIMAP1B, PML, SAT1, GJB5, GADD45A, SLC6A14, ALOXE3, CCNDBP1, PARP12, TSC22D3, ITIH6, IL13, S100A12, IL1RN, GLUL, TTC41P, TLR2,
CNGA1, ATP2A2, IFNGR1, DDX60, KRT17, LOC100505853, TXNIP, ZNF385A, SLFN5, OR6B1, PLD2, IFNA10, GALNT1, BPIFB6, VSIR, MR1, DCUN1D1, PI3, RHBDL2, CELSR2, JUNB, GRN, CTSC, PERP, MIB2,
KRT77, SERPINB7, C18ORF21, C3orf49, RAET1E, ACTL6A, GYG1, DKFZP434J0226, TP53AIP1, SBSN, FIGLA, IFIH1, SERPINA3, MAST4, CXCL10, C11orf16, CIMAP1A, NOD2, SERPINB4, SLC5A7, SLC31A2, KLK8, HAO2, DENND2C, H2BC5,
S100A9, DCAF10, SRL, APOL6, UTS2, LRSAM1, RDH8, SEC14L2, IFIT3, CHST8, TMEM132A, AOC4P, GIPC1, KLK7, ALOX12B, CELA2B, TFCP2L1, GSTP1, CCNL1, CFB, CNOT12, ZFP36, PLSCR2, ALOX12, ZNF385C,
OAS1, TMEM79, SLC25A28, DHX36, RTP3, BLZF1, CD82, PSEN1, TP53TG5, HTR6, DUSP7, DNAJA2, GBP6, MORC3, SLC49A4, LPCAT4, OPTN, SPRR1A, PRKACG, LCN2, UBAP1, S100A11, PPFIA1, CEBPD, STOM,
PKP1, GPR68, KMT5B, GPCPD1, IRF9, LDAF1, AK8, LOC440981, SPRYD3, EIF2AK2, LOC100129550, ISG15, LRP11, LOC440173, KIR3DL2, C1RL, LOC100130452, SLC12A6, C4orf17, IRF7, STK24, IL1B, SERPINB2, SUSD6, LMX1B,
RSAD2, TRIM22, AQP3, PSCA, ZDHHC1, OR10A5, MAP3K13, BICD2, PTPRU, PCDH1, CEACAM19, PRSS22, LNX1, AMELY, MLN, YIPF4, ULBP2, LINC00028, CDKN2B, MX1, TENT5B, CYP4F12, POLR2J4, RNF149, OR1J4,
CD14, HLA-E, SLCO2A1, LRRC57, CRAT, CPEB3, CAPN14, PPP2R5B, KLK9, GABARAPL3, KLHL24, C20orf202, C3P1, CAPNS2, NDFIP2, GPBP1L1, TMBIM1, KRT82, CLCN1, S100A14, CXCL16, VPS4B, NCOA7, MROH6, OAS2,
PPP1R26, RBMY2FP, TRIM14, SLC13A2, PYY2, MFSD1, TMC4, NMUR2, CARD14, RASIP1, AOC2, DNAH17, ITGB6, FUT2, LOC388882, HES1, TMEM171, ITM2B, NOTCH1, TMPRSS11B, WDR88, LOC100506319, TRIM42, IFI27L1, PRRG4,
PITPNM1, MIR205, FTH1, LTO1, SP110, ZC3H12A, IFT80, PPP1R13L, HES5, LOC729173, AGTRAP, GCNT7, PPL, GFOD1, CIZ1, IL10RB, RBM18, TNFSF11, OCIAD1, KRT31, N4BP1, GJB6, CCDC63, MUC20, IFI6,
FRMD8P1, NIPSNAP3A, MMRN2, DEFB123, CSTA, LOC145474, INS, KRTDAP, GPR107, LOC100131496

Low expression (476):
NHP2, H2AZ1, GAR1, COA4, BRK1, NDUFS6, UIMC1, HIKESHI, ODC1, TRAPPC12, FAM9B, ATP5ME, TIMM10, ZFP14, SRRT, NARS2, ITGB1BP1, CHEK1, ALG8, PRPF31, HIGD2A, CPAP, WDR6, ATPSCKMT, ATP5F1A,
INTS4, CTBP1-DT, OSGEP, DPM3, CREBZF, RNASEH1, GPR6, DDX1, MRE11, NAP1L2, SNHG9, ANAPC15, CTBP1, CPSF3, PRMT7, C5orf34, COL23A1, ACP1, TOP2B, UNC13C, AEN, TYMS, PRIM2, THSD7B, NDUFC2,
PRELID1, GINS4, JADE1, NDUFA1, PCDHB3, ERI1, HMBS, BRAT1, LSM3, SNRPF, SNRNP70, RFC1, GALNT16, MICU2, NICOL1, GHR, PPOX, HNRNPAB, ZC3HAV1L, DDX10, PRRT3, NDUFAF8, POC1A, TSEN2, NCAPD3,
TADA3, CWC15, RAD51C, EED, MRPL57, MCM3, DHX15, TRAIP, PSMC5, NUDT1, CHCHD4, ENSA, KMT2A, FUT9, ATM, NSD2, STARD3NL, SMARCAD1, DHX9, RFC5, ELP6, DDT, NOL10, DDIAS, RAF1,
LOC284950, TUBA1B, UBE4A, C4orf46, NUDT6, SCAND1, ESCO2, TMEM126A, UVRAG, LOC100128176, AIMP2, CYB5R5, EMSY, FMC1, WDCP, GEMIN5, SLC25A14, PARPBP, HPF1, POLA2, NPRL2, HAUS7, NDUFB6, ATP5MC1, DZIP3,
MTFR1L, RNF115, MRPL24, LIG1, RRM2, MRPL51, SRSF2, UBE2K, ARL16, LINC00261, RFC2, LINC00312, RBM45, ASXL1, FKBP7, EWSR1, WDR82, RBM24, SRSF1, DHX40, TRNT1, EXOSC6, PMS1, PAGR1, ZNF680,
PDIA6, ATP5MF, TACC3, ROMO1, SLC37A4, METTL3, ITGAE, ACAT1, CDK4, COMMD4, THUMPD3, TIMM13, ZNF346, MAD2L1, CENPM, CENATAC, CNOT7, TIMM50, TPTE2P6, IPO4, DBI, HELLS, LSM14B, SLBP, SNRNP25,
GAPDH, CFAP54, ENO1, ATAD5, ATG4C, MAEA, TMEM135, SPIN4, ZNF225, RBPJ, GSTCD, TFPT, VDAC3, ACAD8, MDH1, SFXN1, TMEM169, LRTOMT, SKA3, SMYD3, PCM1, UQCRC1, ANKRD40, RUFY1, ELP5,
SHISA8, CENPQ, GPRASP3, LARS2, TCF19, TCTA, ZW10, FN3KRP, RPUSD4, SS18L2, NUP62, VARS2, NME1, DNMT1, CUTA, MRPL53, LAMTOR4, LPIN1, ATIC, BUD13, AKAP8, HADH, ARGLU1-DT, TFDP3, UTP20,
INPPL1, LOC441666, LIPJ, PSMA8, CGGBP1, MCM7, RACK1, ZCCHC4, CCNF, OPA3, SPDL1, CNBD2, FANCD2, XPC, ZCWPW2, PPFIA4, FAM193A, MIPEP, GEN1, CEP135, ZNF175, TIMM8B, PRIM1, MCOLN2, SERPINI2,
AASDHPPT, RBM5, HORMAD2, NOL11, ACTRT2, DDX54, UPRT, PAAF1, LRRN4CL, EXOSC9, HPCAL1, COX11, QTRT1, ZBTB10, HSPA14, ADSL, SLC26A7, MCM6, ASB16-AS1, ATP5MG, RNASEH2C, COXFA4, RANBP3L, DDX41, NBAS,
RAB24, MYL6B, MAGED1, HTR2C, CRACR2A, ANAPC4, POLD1, AFG2A, BCL9, RFX7, RAD52, ITFG2, SLC25A38, TRAV12-3, OST4, EID2, ATP6V0A4, IGFBP1, CXXC1, HAUS1, TXNL4A, SAAL1, IFT122, DCPS, RBBP7,
UQCC5, NDUFAF3, SHQ1, SPCS1, PHB2, CHCHD1, NPAT, DSN1, CSTF1, QRICH1, MSH6, NEK4, ZNF519, MRFAP1, COA1, HSPA8, KLRA1P, NUCLEOLIN, HHIP, MRPS14, CISD2, IP6K2, IPO9, OAZ2, RAD1,
DTYMK, COL18A1-AS1, TARBP2, CCDC34, NUP58, CEP250, MED28, PHF14, SH3BP5, GMNN, CCT2, MRPL46, NOX4, PACRGL, NEIL2, MYOCD, CHORDC1, ZWINT, H4C3, CXCL12, ALKBH8, MRPL20, MPHOSPH9, SETMAR, SIRAL1,
TRIM41, ORC2, CHPT1, GTPBP6, NT5DC2, CNOT10, NABP2, AHI1-DT, PLK4, C2CD2L, TRPC2, FTSJ3, HTATSF1, KIF9, CYB561D2, POLD2, FH, TIMM21, CNTN5, LARP7, SNX1, SEC22C, POLR2E, FANCA, TMEM18,
TAF1B, UBR7, NCAM2, MED20, HIRIP3, IMMT, EARS2, CDC6, WDR73, FUS, ZNF875, DUT, CENPO, STIM2, SOD1, TBCD, NDUFA3, DHX37, POLR2L, ZNF573, SUV39H2, NSL1, PXDNL, STRA13, MCM10,
DCP1B, C12orf57, DNA2, MCM5, CTPS1, MSH2, MRPL33, FOXM1, ANGPTL7, TMEM218, DPAGT1, IMPDH2, ZBTB49, USP9Y, ABHD10, LOC100505549, ATF2, RP1L1, LOC100147773, LOC100506331, MCM4, CEP295, FOXRED1, TMEM126B, UBFD1,
RFPL1, HAT1, NANP, L3MBTL2, POLE2, CIAO1, LOC646762, UTP18, ATP6V0E2, TIMM8A, KIF22, ZNF14, NDUFB2, PNKP, GPR63, RNF4, DROSHA, PCIF1, TFRC, HNRNPL, CACYBP, POLA1, TRA2B, RSAD1, EIPR1,
SMCO4, STXBP4, KPNA2, DDX46, EEIG2, UBXN8, GTF3A, TRAPPC4, MTMR6, TIAL1, DHX30, MRPS28, GPANK1, DSCC1, TXNL1, LAMTOR1, KPNA5, TBCK, CTNNAL1, SPC25, EXO1, RNF26, RNASEH2A, OXSR1, ZNF100,
FBXO5
